# positive regulation of DNA metabolic process

Organism: Xenopus laevis
Source: Gene Ontology annotations
Aspect: biological process
Evidence codes: IEA electronic annotation

Any process that activates or increases the frequency, rate or extent of the chemical reactions and pathways involving DNA.

Genes annotated directly (1):
- ino80.L (INO80 complex ATPase subunit L homeolog): acts upstream of or within, IEA

Further genes annotated to more specific terms (30):
kmt5b.L, dhx9.L, actl6a.S, babam1.L, hmces.L, kmt5c.L, kmt5b.S, rnf168.S, rnf168.L, rnf126.L, prmt1.L, tp53bp1.L, abraxas1.S, slf1.L, rnf8.S, ereg.S, hdgfl2.L, ereg.L, parp1.L, babam2.L, ssbp1.L, slx4.L, atm.L, ssbp1.S, dna2.S,
rnf126.S, prmt1.S, rnf8.L, brcc3.L, skp2.L

Identifier: GO:0051054
Synonyms: positive regulation of DNA metabolism; up regulation of DNA metabolic process; up-regulation of DNA metabolic process; upregulation of DNA metabolic process
Parent terms: is a positive regulation of macromolecule metabolic process; is a regulation of DNA metabolic process
Regulates: positively regulates DNA metabolic process
Child terms with annotated genes: positive regulation of telomere maintenance (2); positive regulation of DNA repair (21); positive regulation of DNA replication (6); positive regulation of DNA recombination (14); positive regulation of mitochondrial DNA metabolic process (2)
